# ATP-dependent microtubule motor activity, minus-end-directed (GO:0008569)

Organism: Danio rerio
Source: FishEnrichr library GO Molecular Function 2018
Set type: genes annotated to a Gene Ontology molecular function

Genes (11):
- dnah3 (dynein axonemal heavy chain 3)
- dnah6 (dynein, axonemal, heavy chain 6)
- dnah2 (dynein, axonemal, heavy chain 2)
- si:dkeyp-86b9
- dync2li1 (dynein, cytoplasmic 2, light intermediate chain 1)
- dnah1 (dynein, axonemal, heavy chain 1)
- dnah12 (dynein, axonemal, heavy chain 12)
- dnah5 (dynein, axonemal, heavy chain 5)
- dnah9l (dynein, axonemal, heavy polypeptide 9 like)
- dnah7 (dynein, axonemal, heavy chain 7)
- dnah5l (dynein, axonemal, heavy chain 5 like)
